GO term: regulation of protein localization to mitochondrion
Species: Macaca mulatta
Database: Gene Ontology annotations
Description: Any process that modulates the frequency, rate or extent of protein localization to mitochondrion.
Identifier: GO:1903747
Parent terms: is a regulation of protein localization
Regulates: regulates protein localization to mitochondrion
Child terms with annotated genes: negative regulation of protein localization to mitochondrion (4); positive regulation of protein localization to mitochondrion (4)
Aspect: biological process
Evidence codes: IEA electronic annotation

Genes annotated directly: involved in, IEA (5):
ATP5IF1 BNIP3L PARL PINK1 SREBF1

Further genes annotated to more specific terms (8):
- BAG4 (BAG cochaperone 4)
- DNAJA1 (DnaJ heat shock protein family (Hsp40) member A1)
- FBXW7 (F-box and WD repeat domain containing 7)
- HSPA1L (heat shock protein family A (Hsp70) member 1 like)
- LRRK2 (leucine rich repeat kinase 2)
- PRKAA1 (protein kinase AMP-activated catalytic subunit alpha 1)
- SIAH3 (siah E3 ubiquitin protein ligase family member 3)
- TOMM7 (translocase of outer mitochondrial membrane 7)
